# Histiocytoid Hemangioma

Organism: Homo sapiens
Source: Harmonizome dataset DisGeNET Gene-Disease Associations
Set type: disease
Association: gene-disease associations curated from genetic association studies
Measurement: genetic association by data aggregation from genome-wide association and other genetic association studies

Genes (17):
- ERG (ETS transcription factor ERG)
- ETFA (electron transfer flavoprotein subunit alpha)
- FLT3 (fms related receptor tyrosine kinase 3)
- FOS (Fos proto-oncogene, AP-1 transcription factor subunit)
- FOSB (FosB proto-oncogene, AP-1 transcription factor subunit)
- IDH1 (isocitrate dehydrogenase (NADP(+)) 1)
- IDH2 (isocitrate dehydrogenase (NADP(+)) 2)
- LGALS9 (galectin 9)
- LMNA (lamin A/C)
- MUC1 (mucin 1, cell surface associated)
- NES (nestin)
- PTEN (phosphatase and tensin homolog)
- SERPINE1 (serpin family E member 1)
- SMO (smoothened, frizzled class receptor)
- THSD7A (thrombospondin type 1 domain containing 7A)
- YAP1 (Yes1 associated transcriptional regulator)
- ZFP36 (ZFP36 zinc finger CCCH-type)

Link: https://www.disgenet.org/browser/0/1/0/C0205788
